Compounds and their targets, DGIdb
Organism: Homo sapiens

MASUPIRDINE: HTR6 (inhibitor; ChEMBL)
INTEPIRDINE: HTR6 (inhibitor; ChEMBL, DTC, GuideToPharmacology, TTD)
CERLAPIRDINE: HTR6 (inhibitor; ChEMBL, GuideToPharmacology, TTD)
IDALOPIRDINE: HTR6 (inhibitor; ChEMBL, GuideToPharmacology, TTD, TdgClinicalTrial); HTR2C (inhibitor; GuideToPharmacology)
PF-05212377: HTR6 (inhibitor; ChEMBL, TTD)
SB357134: HTR6 (inhibitor; GuideToPharmacology)
RO 63-0563: HTR6 (inhibitor; GuideToPharmacology)
SB399885: HTR6 (inhibitor; GuideToPharmacology)
SB 271046: HTR6 (inhibitor; GuideToPharmacology)
SB258585: HTR6 (inhibitor; GuideToPharmacology)
ICI 169369: HTR6 (inhibitor; GuideToPharmacology)
[125I]SB258585: HTR6 (inhibitor; GuideToPharmacology)
[11C]GSK215083: HTR6 (inhibitor; GuideToPharmacology); HTR2A (inhibitor; GuideToPharmacology)
TIOSPIRONE: HTR6 (inhibitor; GuideToPharmacology); HTR2C (inhibitor; GuideToPharmacology); HTR1A (inhibitor; GuideToPharmacology)
FUKINOLIC ACID: HTR7 (DTC)
CIMIPRONIDINE: HTR7 (DTC)
4-oxadiazole derivative 1: HTR7 (TTD)
Carbamide derivative 2: HTR7 (TTD)
ATI-9242: HTR7 (TTD); DRD2 (TTD); HTR2A (TTD)
AS-19: HTR7 (agonist; GuideToPharmacology)
E55888: HTR7 (agonist; GuideToPharmacology)
LY2590443: HTR7 (inhibitor; ChEMBL)
JNJ-18038683: HTR7 (inhibitor; ChEMBL, GuideToPharmacology, TTD)
DR-4004: HTR7 (inhibitor; GuideToPharmacology)
SB269970: HTR7 (inhibitor; GuideToPharmacology)
SB 258719: HTR7 (inhibitor; GuideToPharmacology)
SB656104: HTR7 (inhibitor; GuideToPharmacology)
2-BROMO-LSD: HTR7 (inhibitor; GuideToPharmacology)
FLUPERLAPINE: HTR7 (inhibitor; GuideToPharmacology); HTR6 (inhibitor; GuideToPharmacology)
OLEAMIDE: HTR7 (modulator; GuideToPharmacology); CYP1A2 (DTC); TP53 (DTC)
GALEGENIMAB: HTRA1 (antibody; GuideToPharmacology)
N-(3,4-DIMETHOXYPHENETHYL)BENZENESULFONAMIDE: HTT (DTC)
GNF-PF-77: HTT (DTC)
FUCHSIN, BASIC: HTT (DTC)
NITROVIN: HTT (DTC)
GNF-PF-2324: HTT (DTC)
GNF-PF-4829: HTT (DTC)
CALYCULIN A: HTT (DTC)
FLUOROSALAN: HTT (DTC); AR (DTC); GMNN (DTC)
CETRIMIDE: HTT (DTC); AR (DTC); USP1 (DTC)
